# Hematopoietic cells, Marrow

Organism: Mus musculus
Source: singleCellBase
Tissue: Marrow

Markers, PMID 33154494 (5):
- Cd34 (CD34 antigen)
- Cdk6 (cyclin dependent kinase 6)
- Lmo2 (LIM domain only 2)
- Ms4a3 (membrane-spanning 4-domains, subfamily A, member 3)
- Prtn3 (proteinase 3)

Subtypes: Hematopoietic stem and progenitor cells
Papers: The bone marrow microenvironment of pre-B acute lymphoblastic leukemia at single-cell resolution
